Organism: Homo sapiens
Source: DisGeNET, all sources
Class: Congenital Abnormality

Score 0.3 or more (2):
- FBN1 (fibrillin 1)
- ADAMTSL4 (ADAMTS like 4)

Score 0.1 to 0.3 (27):
LTBP2 ASPH FBN2 ADAMTS10 ADAMTS17 CBS COL1A1 COL2A1 COL5A1 COL5A2 COL11A1 FOXE3 HSPG2 MOCS2 NDP SUOX TAP1 TAP2 TAPBP AASS EXOC6B CPAMD8 BCOR PORCN COL18A1
B3GALT6 ADAMTSL4-AS2

Score below 0.1, mostly text-mined (5):
EGF, NECTIN1, TGFB2, P3H2, OAF

Disease: Ectopia Lentis
UMLS: C0013581
